Organism: Homo sapiens
Source: Probes & Drugs

Targets (6):
- PLK4 (polo like kinase 4): biochemical pActivity 7.36
- BRD4 (bromodomain containing 4): biochemical pActivity 4.43
- LRRK2 (leucine rich repeat kinase 2): biochemical pActivity 6.12
- AURKC (aurora kinase C): biochemical pActivity 7.2
- AURKB (aurora kinase B): biochemical pActivity 7.54; cellular pActivity 8.15
- AURKA (aurora kinase A): biochemical pActivity 7.36; cellular pActivity 8.24

Compound: FMF-01-086-2
